# sknsh

Organism: Homo sapiens
Source: Harmonizome dataset GeneRIF Biological Term Annotations
Set type: biological term
Association: gene-biological term associations from literature-supported statements describing functions of genes
Measurement: association by literature curation

Genes (20):
- APP (amyloid beta precursor protein)
- CASP4 (caspase 4)
- EGFR (epidermal growth factor receptor)
- FOXA1 (forkhead box A1)
- HMGA1 (high mobility group AT-hook 1)
- HMOX1 (heme oxygenase 1)
- HNRNPA2B1 (heterogeneous nuclear ribonucleoprotein A2/B1)
- ITGB1 (integrin subunit beta 1)
- MADD (MAP kinase activating death domain)
- MTOR (mechanistic target of rapamycin kinase)
- PARP3 (poly(ADP-ribose) polymerase family member 3)
- PHB1 (prohibitin 1)
- PLAT (plasminogen activator, tissue type)
- PRKN (parkin RBR E3 ubiquitin protein ligase)
- PSEN1 (presenilin 1)
- RAC1 (Rac family small GTPase 1)
- SLC25A20 (solute carrier family 25 member 20)
- SP1 (Sp1 transcription factor)
- TP53 (tumor protein p53)
- VDAC1 (voltage dependent anion channel 1)
